Organism: Homo sapiens
Source: Harmonizome dataset GeneRIF Biological Term Annotations
Set type: biological term
Association: gene-biological term associations from literature-supported statements describing functions of genes
Measurement: association by literature curation

Genes (8):
- HFE (homeostatic iron regulator)
- HLA-A (major histocompatibility complex, class I, A)
- HLA-DRB1 (major histocompatibility complex, class II, DR beta 1)
- KLK3 (kallikrein related peptidase 3)
- NEWENTRY
- PTPRN (protein tyrosine phosphatase receptor type N)
- SCGB2A2 (secretoglobin family 2A member 2)
- SLC30A8 (solute carrier family 30 member 8)

Gene list: hlaa24
